Glutamate receptor AMPA 2 (GRIA2)
Therapeutic Target Database, successful target

Gene: GRIA2
Synonyms: Glutamate receptor ionotropic, AMPA 2; Glutamate receptor 2; GluRK2; GluRB; GluR2; GluR-K2; GluR-B; GluR-2; GluA2; AMPAselective glutamate receptor 2; AMPA-selective glutamate receptor 2
Class: Glutamate-gated ion channel
Function: L-glutamate acts as an excitatory neurotransmitter at many synapses in the central nervous system. Binding of the excitatory neurotransmitter L-glutamate induces a conformation change, leading to the opening of the cation channel, and thereby converts the chemical signal to an electrical impulse. The receptor then desensitizes rapidly and enters a transient inactive state, characterized by the presence of bound agonist. In the presence of CACNG4 or CACNG7 or CACNG8, shows resensitization which is characterized by a delayed accumulation of current flux upon continued application of glutamate. Through complex formation with NSG1, GRIP1 and STX12 controls the intracellular fate of AMPAR and the endosomal sorting of the GRIA2 subunit toward recycling and membrane targeting. Receptor for glutamate that functions as ligand-gated ion channel in the central nervous system and plays an important role in excitatory synaptic transmission.

Drugs by highest clinical status
Approved: E-2007 (inhibitor)
Phase 2: Paliroden (modulator)
Investigative: ATPO (antagonist); (S)-5-fluorowillardiine (agonist); [3H]AMPA (agonist); [3H]CNQX (antagonist)
